# camera-type eye morphogenesis

Organism: Bos taurus
Source: Gene Ontology annotations
Aspect: biological process
Evidence codes: IBA biological aspect of ancestor; IEA electronic annotation

The process in which the anatomical structures of the eye are generated and organized. The camera-type eye is an organ of sight that receives light through an aperture and focuses it through a lens, projecting it on a photoreceptor field.

Genes annotated directly (4):
- C5H12orf57 (chromosome 5 C12orf57 homolog): involved in, IEA
- SOX11 (SRY-box transcription factor 11): involved in, IBA
- SOX12 (SRY-box transcription factor 12): involved in, IBA
- TENM3 (teneurin transmembrane protein 3): involved in, IEA

Further genes annotated to more specific terms (35):
TSPAN12, ATF4, THY1, PTF1A, TH, RORB, CALB1, PITX3, ZHX2, DLL1, FOXF2, NRL, FZD5, TBX2, PHACTR4, LRP5, RS1, TDRD7, HIPK2, SDK2, RP1, STRA6, TWIST1, CRB2, PTPRM,
SIX3, CRB1, MEGF11, TFAP2A, PROX2, SAMD7, PROX1, LCTL, FOXE3, PROM1

Identifier: GO:0048593
Synonyms: camera-style eye morphogenesis
Parent terms: is a eye morphogenesis; part of camera-type eye development
Child terms with annotated genes: lens morphogenesis in camera-type eye (7); embryonic camera-type eye morphogenesis (11); retina morphogenesis in camera-type eye (21); iris morphogenesis (2); ciliary body morphogenesis (1)
